# MP:0002912 abnormal excitatory postsynaptic potential

Organism: Mus musculus
Source: Enrichr library MGI Mammalian Phenotype 2017
Set type: genes associated with a phenotype

Genes (72):
Cd47, Gria2, Oprm1, Mbnl2, Egr3, Syn1, Adora1, Shank2, Syn2, Clstn1, Slc7a10, Nrgn, Camk2a, Sst, Cdk5r1, Spred1, Clcn3, Esr2, Stx1a, Cnr1, Nlgn3, Grn, Slc17a7, Rps6ka3, Rims1,
Chrm1, Clstn3, Cacna1b, Akap5, Gfap, Arhgef9, Klk8, Rasgrf1, Ophn1, Ptger2, Asic1, Gria4, Grm5, Shc1, Cacna1a, Snap91, Chst10, Kcnn2, Rock2, Aff2, Serpine2, Gdi1, Grin2b, Gad1, Galr1,
Atxn1, Sez6, Ntrk2, Vamp2, Rarb, Cd247, Runx3, Efna3, Shank3, Grm2, Trib2, Chrna3, Lrrtm4, Grik2, Adcy1, Dlg2, Wasf1, Mapk9, Mecp2, Gjd2, Plppr4, Bdnf
